Organism: Homo sapiens
Source: DSigDB
Evidence: PubChem bioassay activity

Targets (1):
- KCNH2 (potassium voltage-gated channel subfamily H member 2)

Compound: METHDILAZINE
